repo-1 (Splicing factor 3A subunit 2)
Caenorhabditis elegans, TFLink, small- and large-scale evidence

Targets (20):
- rps-3A (Small ribosomal subunit protein eS1)
- larp-1 (La-related protein 1)
- wip-1 (WH2 domain-containing protein)
- tasp-1 (TASPase homolog)
- cap-2 (F-actin-capping protein subunit beta)
- ntl-11 (CCR4-NOT transcription complex subunit 11;uncharacterized protein)
- rpl-15 (Large ribosomal subunit protein eL15)
- cdc-48.1 (Transitional endoplasmic reticulum ATPase homolog 1)
- cyc-2.1 (Cytochrome c 2.1)
- eif-3.C (Eukaryotic translation initiation factor 3 subunit C)
- hsp-60 (Chaperonin homolog Hsp-60, mitochondrial;Heat shock protein 60)
- mrps-28 (Mitochondrial Ribosomal Protein, Small)
- fust-1 (RNA-binding protein FUS)
- ifet-1 (Translational repressor ifet-1)
- dnj-9 (J domain-containing protein)
- cnk-1 (Connector enhancer of kinase suppressor of ras)
- rpl-18A (Large ribosomal subunit protein eL20)
- rpl-35 (Large ribosomal subunit protein uL29)
- cox-5A (Cytochrome c oxidase subunit 5A, mitochondrial)
- gmps-1 (putative GMP synthase)
